GO term: phosphatidylinositol-3,4-bisphosphate binding
Species: Arabidopsis thaliana
Database: Gene Ontology annotations
Description: Binding to phosphatidylinositol-3,4-bisphosphate, a derivative of phosphatidylinositol in which the inositol ring is phosphorylated at the 3' and 4' positions.
Identifier: GO:0043325
Parent terms: is a phosphatidylinositol bisphosphate binding
Aspect: molecular function
Evidence codes: IDA direct assay

Genes annotated directly (2):
- PCAP1 (plasma-membrane associated cation-binding protein 1): enables, IDA PMID:18397324
- AT4G34660 (SH3 domain-containing protein): enables, IDA PMID:28584166

Shown not to apply (1):
- ATPI4K ALPHA (Phosphatidylinositol 3- and 4-kinase family protein): enables, IDA PMID:9712908
